# protein transport

Organism: Pseudomonas aeruginosa PAO1
Source: Gene Ontology annotations
Aspect: biological process
Evidence codes: IBA biological aspect of ancestor; IEA electronic annotation

The directed movement of proteins into, out of or within a cell, or between cells, by means of some agent such as a transporter or pore.

Genes annotated directly (2):
- secD (preprotein translocase subunit SecD): involved in, IBA
- secF (preprotein translocase subunit SecF): involved in, IBA

Genes annotated directly: involved in, IEA (18):
- aprE (alkaline protease secretion protein AprE)
- flhB (flagellar biosynthesis protein FlhB)
- hasE (metalloprotease secretion protein)
- PA0040 (hypothetical protein)
- PA2463 (hypothetical protein)
- PA4668 (molecular chaperone LolB)
- pcrD (type III secretory apparatus protein PcrD)
- pscF (type III export protein PscF)
- pscI (type III export protein PscI)
- pscR (type III secretion system protein)
- secB (preprotein translocase subunit SecB)
- secY (preprotein translocase subunit SecY)
- tatA (twin-arginine translocation protein TatA)
- tatB (sec-independent translocase)
- tig (trigger factor)
- tolB (translocation protein TolB)
- tolR (translocation protein TolR)
- tonB3 (transporter TonB)

Further genes annotated to more specific terms (132):
- aprD (alkaline protease secretion ATP-binding protein AprD)
- cbpD (chitin-binding protein CbpD)
- dnaK (molecular chaperone DnaK)
- exbB1 (transporter ExbB)
- exbB2 (transporter ExbB)
- exsC (exoenzyme S synthesis protein ExsC)
- fimT (type 4 fimbrial biogenesis protein FimT)
- fimU (type 4 fimbrial biogenesis protein FimU)
- flhA (flagellar biosynthesis protein FlhA)
- fliI (flagellum-specific ATP synthase)
- fliP (flagellar biosynthesis protein FliP)
- fliQ (flagellar biosynthesis protein FliQ)
- hasD (transporter HasD)
- lasA (protease LasA)
- lasB (elastase LasB)
- lipA (lactonizing lipase)
- lipC (lipase LipC)
- lolA (outer-membrane lipoprotein carrier protein)
- lon (Lon protease)
- PA0092 (hypothetical protein)
- PA0093 (hypothetical protein)
- PA0095 (hypothetical protein)
- PA0099 (hypothetical protein)
- PA0262 (hypothetical protein)
- PA0572 (hypothetical protein)
- PA0677 (HxcW pseudopilin)
- PA0678 (HxcU pseudopilin)
- PA0680 (HxcV pseudopilin)
- PA0681 (HxcT pseudopilin)
- PA0682 (HxcX atypical pseudopilin)
- PA0683 (type II secretion system protein)
- PA0685 (type II secretion system protein)
- PA0686 (type II secretion system protein HxcR)
- PA0687 (type II secretion system protein)
- PA0688 (alkaline phosphatase L)
- PA0689 (hypothetical protein)
- PA0690 (hypothetical protein)
- PA0692 (hypothetical protein)
- PA1382 (type II secretion system protein)
- PA1473 (hypothetical protein)
- PA1511 (hypothetical protein)
- PA1656 (hypothetical protein)
- PA1657 (hypothetical protein)
- PA1658 (hypothetical protein)
- PA1659 (hypothetical protein)
- PA1660 (hypothetical protein)
- PA1661 (hypothetical protein)
- PA1662 (ClpA/B-type protease)
- PA1663 (transcriptional regulator)
- PA1664 (hypothetical protein)
- PA1665 (hypothetical protein)
- PA1666 (hypothetical protein)
- PA1667 (hypothetical protein)
- PA1668 (hypothetical protein)
- PA1669 (hypothetical protein)
- PA1692 (translocation protein in type III secretion)
- PA1697 (type III secretion system ATPase)
- PA1699 (hypothetical protein)
- PA1700 (hypothetical protein)
- PA1701 (hypothetical protein)
- PA1702 (hypothetical protein)
- PA1711 (hypothetical protein)
- PA2373 (hypothetical protein)
- PA2542 (hypothetical protein)
- PA2543 (hypothetical protein)
- PA2633 (hypothetical protein)
- PA2674 (type II secretion system protein)
- PA2675 (type II secretion system protein)
- PA2676 (type II secretion system protein)
- PA2684 (hypothetical protein)
- PA2685 (hypothetical protein)
- PA2939 (aminopeptidase)
- PA2986 (hypothetical protein)
- PA2988 (hypothetical protein)
- PA3140 (hypothetical protein)
- PA3294 (hypothetical protein)
- PA3486 (hypothetical protein)
- PA3842 (chaperone)
- PA4540 (hypothetical protein)
- PA4624 (hypothetical protein)
- PA4857 (hypothetical protein)
- PA5090 (hypothetical protein)
- PA5134 (carboxyl-terminal protease)
- PA5266 (hypothetical protein)
- pcrH (regulatory protein PcrH)
- pcrV (type III secretion protein PcrV)
- phoA (alkaline phosphatase)
- pilC (pseudo)
- pilQ (type 4 fimbrial biogenesis outer membrane protein PilQ)
- plcB (phospholipase C)
- plcH (hemolytic phospholipase C)
- plcN (non-hemolytic phospholipase C)
- plpD (patatin-like protein)
- popN (type III secretion outer membrane protein PopN)
- prpL
- pscB (type III export apparatus protein)
- pscC (type III secretion outer membrane protein PscC)
- pscD (type III export protein PscD)
- pscE (type III export protein PscE)
- pscG (type III export protein PscG)
- pscH (type III export protein PscH)
- pscJ (type III export protein PscJ)
- pscK (type III export protein PscK)
- pscL (type III secretion system protein)
- pscO (translocation protein in type III secretion)
- pscP (translocation protein in type III secretion)
- pscQ (type III secretion system protein)
- pscU (translocation protein in type III secretion)
- rbsC (ribose ABC transporter permease)
- rcpA (type II/III secretion system protein)
- rsmA (carbon storage regulator)
- secA (preprotein translocase subunit SecA)
- secE (preprotein translocase subunit SecE)
- secG (preprotein translocase subunit SecG)
- stk1 (serine-threonine kinase Stk1)
- stp1 (serine/threonine phosphoprotein phosphatase Stp1)
- tatC (transporter TatC)
- tolQ (translocation protein TolQ)
- typA (regulatory protein TypA)
- vgrG1a
- xcpP (type II secretion system protein N)
- xcpQ (type II secretion system protein D)
- xcpR (type II secretion system protein E)
- xcpS (type II secretion system protein F)
- xcpT (type II secretion system protein G)
- xcpU (type II secretion system protein H)
- xcpV (type II secretion system protein I)
- xcpW (type II secretion system protein J)
- xcpX (type II secretion system protein K)
- xcpY (type II secretion system protein L)
- xcpZ (type II secretion system protein M)
- xqhA (secretion protein XqhA)

Identifier: GO:0015031
Parent terms: is a transport; is a intracellular protein localization; is a establishment of protein localization
Child terms with annotated genes: intracellular protein transport (8); protein secretion (132); protein import (5); lipoprotein transport (3); protein transmembrane transport (125)
